Gene list: milieu
Species: Homo sapiens
Database: Harmonizome dataset GeneRIF Biological Term Annotations
Set type: biological term
Association: gene-biological term associations from literature-supported statements describing functions of genes
Measurement: association by literature curation

Genes (112):
ACKR1, ADAMTS4, ADAMTS5, ADD1, ADIPOQ, ADIPOR1, ADIPOR2, AGER, APOA4, BPIFB1, CAV1, CCL25, CCL5, CCR2, CCR9, CD1A, CD1B, CD1C, CD1D, CD274, CD276, CD40, CD40LG, CD59, CLU,
COPS8, CRTC2, CXCL16, CXCL8, CXCL9, CXCR3, CXCR6, CYP19A1, CYP3A4, DYSF, EGFR, ESR1, F2RL1, FASLG, FGF2, GDF5, GHRL, GRIA3, GTF2H2, GZMB, HAMP, HAVCR2, HBA1, HIF1A, HLA-G,
HPSE, ICAM1, ICOS, IFNA1, IFNG, IGF1, IL10, IL12A, IL13, IL16, IL17A, IL18, IL1B, IL21, IL23A, IL2RA, IL6, IL7, IL7R, KDM4A, LIPE, LPA, LTA, LTB, LTF,
MAPK1, MAPK14, MAPK3, MAPK8, MCAM, MMP9, PCSK6, PDCD1, PF4, PPARG, PTEN, PTGER4, RAB27A, S100A7, SLC22A2, SLC6A3, SLC8A1, ST14, TGFB1, THBD, TIMP1, TLR3, TLR5, TNF, TNFRSF11B,
TNFRSF1B, TNFSF10, TNFSF11, TNFSF4, TNNI3, TP53, TP63, TRPV4, TSLP, UBE3A, VEGFA, WFDC1
